Disease: PCWH syndrome
Species: Mus musculus
Database: Alliance of Genome Resources disease annotations
Description: A syndrome that is characterized by the association of the features of Waardenburg-Shah syndrome (sensorineural hearing loss, pigmentary abnormalities and Hirschsprung disease; see this term) with neurological features, including: neonatal hypotonia, intellectual deficit (of variable severity), nystagmus, progressive spasticity, ataxia and epilepsy, and has material basis in heterozygous mutation in the SRY-box 10 (SOX10) gene on chromosome 22q13.
Identifier: DOID:0090111
Synonyms: neurologic Waardenburg-Shah syndrome; PCWH; Peripheral demyelinating neuropathy-central dysmyelinating leukodystrophy-Hirschsprung disease-Waardenburg syndrome; Peripheral Demyelinating Neuropathy, Central Dysmyelination, Waardenburg Syndrome, and Hirschsprung Disease; Waardenburg-Shah syndrome, neurologic variant
Parent terms: is a Hirschsprung's disease; is a polyneuropathy; is a Nervous System Heredodegenerative Disorders; is a Waardenburg syndrome
Evidence codes: IEA electronic annotation; TAS traceable author statement

Associated genes (2):
- Mpz (myelin protein zero): implicated, TAS (Mpz<tm1Msch>) PMID:12616486
- Sox10 (SRY (sex determining region Y)-box 10): implicated via orthology, IEA based on SOX10 (Hsa) | implicated, TAS (Sox10<gt>) PMID:25399070
